Organism: Homo sapiens
Source: Gene Ontology annotations
Aspect: biological process
Evidence codes: IBA biological aspect of ancestor; IDA direct assay; IEA electronic annotation; IMP mutant phenotype; ISS sequence or structural similarity; TAS traceable author statement

Genes annotated directly (10):
- ARC (activity regulated cytoskeleton associated protein): involved in, TAS (occurs in actin cytoskeleton of dendritic spine) PMID:15537891
- EPHB2 (EPH receptor B2): involved in, ISS
- CTNND2 (catenin delta 2): involved in, IMP PMID:25807484; IBA
- PTEN (phosphatase and tensin homolog): involved in, ISS (occurs in cerebellar cortex; occurs in cerebellum; occurs in corpus callosum) PMID:18082964
- WNT7A (Wnt family member 7A): involved in, IDA (occurs in hippocampal neuron) PMID:21670302; IEA
- DIP2A (DIP2 acetate--CoA ligase A): involved in, ISS
- PAK3 (p21 (RAC1) activated kinase 3): involved in, TAS PMID:19036346; ISS
- DOCK10 (dedicator of cytokinesis 10): involved in, ISS; IBA; IEA
- DVL1 (dishevelled segment polarity protein 1): involved in, IEA
- SHANK3 (SH3 and multiple ankyrin repeat domains 3): involved in, ISS

Genes annotated directly: involved in, ISS; IEA (7):
- CDC42 (cell division cycle 42)
- DLG4 (discs large MAGUK scaffold protein 4)
- EPHB1 (EPH receptor B1)
- EPHB3 (EPH receptor B3)
- SHANK1 (SH3 and multiple ankyrin repeat domains 1)
- WASL (WASP like actin nucleation promoting factor)
- ZNF365 (zinc finger protein 365)

GO term: dendritic spine morphogenesis
The process in which the anatomical structures of a dendritic spine are generated and organized. A dendritic spine is a protrusion from a dendrite and a specialized subcellular compartment involved in synaptic transmission.
Identifier: GO:0060997
Parent terms: is a neuron projection development; is a neuron projection morphogenesis; is a dendritic spine organization; part of dendrite morphogenesis; part of dendritic spine development
